amelogenesis imperfecta hypomaturation type 2A5
Xenopus tropicalis, Alliance of Genome Resources disease annotations

An amelogenesis imperfecta that has material basis in homozygous mutation in the SLC24A4 gene on chromosome 14q32.

Identifier: DOID:0110063
Synonyms: AI2A5; amelogenesis imperfecta, hypomaturation type, IIA5; amelogenesis imperfecta type IIA5; SLC24A4-RELATED DISORDER
Parent terms: is a autosomal recessive disease; is a Amelogenesis Imperfecta Hypomaturation Type
Evidence codes: IEA electronic annotation

Associated genes (1):
- slc24a4 (solute carrier family 24 member 4): implicated via orthology, IEA based on SLC24A4 (Hsa)
